regulation of signal transduction
Aspergillus nidulans FGSC A4, Gene Ontology annotations

Any process that modulates the frequency, rate or extent of signal transduction.

Identifier: GO:0009966
Parent terms: is a regulation of cell communication; is a regulation of signaling; is a regulation of response to stimulus
Regulates: regulates signal transduction
Child terms with annotated genes: regulation of G protein-coupled receptor signaling pathway (4); positive regulation of signal transduction (21); negative regulation of signal transduction (30); regulation of intracellular signal transduction (64); regulation of glucose mediated signaling pathway (4)
Aspect: biological process
Evidence codes: IBA biological aspect of ancestor; IEA electronic annotation

Genes annotated directly (2):
- ANIA_00120 (protein tapA): involved in, IEA
- ANIA_08234 (PP1-complex regulatory subunit GLC8): involved in, IEA

Genes annotated directly: involved in, IBA (5):
- ANIA_05197 (EF hand domain protein)
- ANIA_00888 (putative JmjC domain protein)
- ANIA_08071 (protein strA)
- ANIA_05631 (uncharacterized protein)
- ANIA_10542 (putative JmjC domain protein)

Further genes annotated to more specific terms (68):
ptcG, ANIA_00112, ANIA_06590, ANIA_06308, ANIA_04349, ANIA_04598, npr3, dspD, ANIA_04085, ANIA_05815, ANIA_03065, flbA, ANIA_01762, ANIA_06709, ANIA_05889, sskA, rgsA, ANIA_10564, hosA, ANIA_03735, rho2, ANIA_01545, ANIA_00953, ANIA_01688, ANIA_03927,
ANIA_10756, ANIA_07650, ANIA_03702, ANIA_08796, iml1, ANIA_08701, rhbA, ANIA_03090, ANIA_10780, ANIA_09413, ANIA_06611, ANIA_05495, ANIA_03438, AN3737, ANIA_08404, ANIA_04998, sly1, psrA, ANIA_06120, ANIA_05973, cdcA, ANIA_02222, cpcB, pdeB, ANIA_00281,
ANIA_00575, ANIA_04189, sec13, ANIA_00082, ANIA_00103, ANIA_08181, ANIA_08765, ANIA_00167, ANIA_07695, capA, ANIA_04518, ANIA_08836, ANIA_04685, ste20, ANIA_10138, ANIA_00439, ANIA_07554, pdeA
